Gene set: PMC8409406-CAS-112-3585-s001.doc-2-Table S3 Eleven Differentially Expressed Genes Between R-CHOP Sensitive And Resistant Patients DDIT3
Species: Homo sapiens
Database: Enrichr library Rummagene transcription factors
Study: PMC8409406
Set type: gene sets mined from supplementary tables of open-access papers
Resource: https://rummagene.com/

Genes (11):
APOC1, B3GNT5, CCL19, COL3A1, GPR25, PDK4, PFKFB3, PLAU, RGS13, SEMA3G, TRIB2
